Gene signatures from one study
Organism: Homo sapiens
Source: MSigDB 2026.2.Hs, chemical and genetic perturbations

5 genes: CCL20, CXCL3, CXCL6, MYC, PTGS2
These are: Inflammatory genes down-regulated in mammary carcinoma cells after stimulation with TGFB1 for 1 hr. Source: Figure 5A. Study organism: Mus musculus.
Set name: BIERIE_INFLAMMATORY_RESPONSE_TGFB1

Publication: Bierie B et al., PMID 18339861
Abstract: Transforming growth factor (TGF)-beta signaling has been associated with early tumor suppression and late tumor progression; however, many of the mechanisms that mediate these processes are not known. Using Cre/LoxP technology, with the whey acidic protein promoter driving transgenic expression of Cre recombinase (WAP-Cre), we have now ablated the type II TGF-beta receptor (T beta RII) expression specifically within mouse mammary alveolar progenitors. Transgenic expression of the polyoma virus middle T antigen, under control of the mouse mammary tumor virus enhancer/promoter, was used to produce mammary tumors in the absence or presence of Cre (T beta RII((fl/fl);PY) and T beta RII((fl/fl);PY;WC), respectively). The loss of TGF-beta signaling significantly decreased tumor latency and increased the rate of pulmonary metastasis. The loss of TGF-beta signaling was significantly correlated with increased tumor size and enhanced carcinoma cell survival. In addition, we observed significant differences in stromal fibrovascular abundance and composition accompanied by increased recruitment of F4/80(+) cell populations in T beta RII((fl/fl);PY;WC) mice when compared with T beta RII((fl/fl);PY) controls. The recruitment of F4/80(+) cells correlated with increased expression of known inflammatory genes including Cxcl1, Cxcl5, and Ptgs2 (cyclooxygenase-2). Notably, we also identified an enriched K5(+) dNp63(+) cell population in primary T beta RII((fl/fl);PY;WC) tumors and corresponding pulmonary metastases, suggesting that loss of TGF-beta signaling in this subset of carcinoma cells can contribute to metastasis. Together, our current results indicate that loss of TGF-beta signaling in mammary alveolar progenitors may affect tumor initiation, progression, and metastasis through regulation of both intrinsic cell signaling and adjacent stromal-epithelial interactions in vivo.
